intralaminar thalamic group
Mus musculus, Alliance of Genome Resources curated wild-type expression

Identifier: EMAPA:35445
Parent terms: part of dorsal thalamus
Child terms with annotated genes: central lateral thalamic nucleus (13); central thalamic nucleus (1); paracentral nucleus (4); parafascicular nucleus (27)
Aspect: anatomical structure

Genes expressed here (6):
- Rxfp3 (relaxin family peptide receptor 3): (TS28, RNA in situ) PMID:15351514
- Ahi1 (Abelson helper integration site 1): (TS28, immunohistochemistry) PMID:18785627
- Cdh6 (cadherin 6): (TS26, RNA in situ) PMID:22371696
- Sv2a (synaptic vesicle glycoprotein 2a): (TS28, immunohistochemistry) PMID:23937191; (TS27, immunohistochemistry) PMID:23937191
- Gad1 (glutamate decarboxylase 1): (TS26, RNA in situ) PMID:22627282
- Epha5 (Eph receptor A5): (TS27, knock-in reporter) PMID:19326470; (TS28, knock-in reporter) PMID:19326470

Further genes annotated to more specific terms (34):
Cbln1, Foxp1, Tenm4, Prkcd, Wfs1, Lhx2, Slc17a5, Gbx2, Sorcs3, Tenm1, Epha4, Adam11, Cbln2, Prmt8, Tenm2, Kirrel3, Uqcrq, Kcnip3, Phox2b, Kcnip4, Tacr1, Elmo2, Pls3, Kcnip2, Cntn5,
Tenm3, Cul5, Elmo1, Lmo4, Kcnip1, Lsamp, Cbln4, Esr2, Calb2
